# cervical vertebra

Organism: Mus musculus
Source: Alliance of Genome Resources curated wild-type expression
Aspect: anatomical structure

Genes expressed here (14):
- Egfr (epidermal growth factor receptor): (TS22, RNA in situ) PMID:15965977
- Wdpcp (WD repeat containing planar cell polarity effector): (TS28, RT-PCR) PMID:34225660
- Pkd1 (polycystin 1, transient receptor potential channel interacting): (TS24, RNA in situ) PMID:10213389
- Col24a1 (collagen, type XXIV, alpha 1): (TS24, RNA in situ) PMID:12874293
- Gask1b (golgi associated kinase 1B): (TS23, RNA in situ) PMID:21267068
- Sorbs1 (sorbin and SH3 domain containing 1): (TS23, RNA in situ) PMID:21267068
- Mmp13 (matrix metallopeptidase 13): (TS25, RNA in situ) PMID:7768998
- Sost (sclerostin): (TS23, RNA in situ) PMID:14633986
- Bmper (BMP-binding endothelial regulator): (TS22, RNA in situ) PMID:14516682
- Ccn2 (cellular communication network factor 2): (TS24, RNA in situ) PMID:15981023
- Guca2a (guanylate cyclase activator 2a (guanylin)): (TS23, RNA in situ) PMID:21267068
- Col2a1 (collagen, type II, alpha 1): (TS26, RNA in situ) PMID:8204907
- Rarg (retinoic acid receptor, gamma): (TS23, RNA in situ) PMID:21267068
- Fam91a1 (family with sequence similarity 91, member A1): (TS23, RNA in situ) PMID:21267068

Further genes annotated to more specific terms (8):
- Hoxd3 (homeobox D3)
- Grb10 (growth factor receptor bound protein 10)
- Col1a1 (collagen, type I, alpha 1)
- Mmp9 (matrix metallopeptidase 9)
- Tle3 (transducin-like enhancer of split 3)
- Stc1 (stanniocalcin 1)
- Efemp1 (epidermal growth factor-containing fibulin-like extracellular matrix protein 1)
- Esr1 (estrogen receptor 1 (alpha))

Identifier: EMAPA:17674
Parent terms: is a vertebra; part of axial skeleton cervical region
Child terms with annotated genes: C1 vertebra (8); C2 vertebra (6); C3 vertebra (2); C4 vertebra (2); C5 vertebra (2)
